Organism: Homo sapiens
Source: Enrichr library Rare Diseases AutoRIF ARCHS4 Predictions
Set type: genes associated with a disease
Resource: https://amp.pharm.mssm.edu/geneshot/

Genes (200):
TEAD3, SMARCA1, PTOV1, EVC, BCAR1, RNF152, CDON, RAB11FIP5, MAPKBP1, FSTL1, NFATC4, CELSR2, RBFOX2, DST, DAG1, NCKAP1, LRIG3, DOCK1, CNOT12, MAP4, GAS1, COL4A5, ANKRD52, NSD2, NOTCH3,
TMEM132A, C14orf132, RHBDF1, ASAP3, ADAMTS7, FKBP9, PLXNA1, SEMA6C, PTPRK, ARHGEF12, VGLL3, PCDH18, LAMB1, TCAF1, DLG5, AGAP1, DENND2B, CBX5, AFAP1, SPEG, C1orf198, PTPN14, MAGI1, CDC42BPB, SH3PXD2B,
PTPRS, ZFYVE9, APBB2, PLEKHA6, EPN2, GFRA1, CHST3, NLGN2, MXRA7, BMPR2, PRRC2B, TBC1D16, TRIO, GTF2I, PXDN, WDFY3, MEIS3, TEAD2, LAMB2, ARHGEF17, TEAD1, ZCCHC14, GPC1, DIP2C, MRC2,
PTK2, EPHB4, TJP1, LLGL1, CDH11, MYO1C, TNPO2, CLASP1, MYH10, SASH1, IGSF3, FLRT2, USP22, CAMSAP2, UBA1, PTPN21, PTK7, EML1, UBFD1, CDH2, SERPINH1, IL17RD, RNF150, KANK2, PTMS,
DYNC1H1, ARIH1, AFF4, POGZ, DBN1, NXN, BACE1, FOXK1, ATN1, TACC2, OBSL1, GTF3C1, CHD7, B4GALNT4, ZBTB47, EMP2, SCARF2, AMOTL1, NF1, SDC3, YAP1, ABL1, CDK16, SMARCA4, ZNF704,
MACROH2A2, THSD4, NDST1, DAB2IP, B4GALT2, FGFR1, TANC2, PTPN13, SNX33, HUWE1, SH3BP4, CKAP5, SEPTIN11, ADGRL2, MEGF8, MARK4, YLPM1, MTCL2, BCL9, DCHS1, PARVA, CTIF, ZHX3, HDLBP, RAI1,
PTPRG, KIF26A, LAMC1, FBLN1, ENAH, YWHAE, IRS1, CELSR3, COL12A1, TENM3, NFIC, FGD1, EXTL3, GTF2IRD1, CRABP2, CSNK1E, DDB1, FBXL19, GPSM1, PHLDB1, SH3PXD2A, DVL3, KIF1B, NEO1, ROBO1,
ANTXR1, ZDBF2, KIRREL1, MPDZ, FAT4, ZNF423, GLIS2, ARHGAP35, PLXNA3, MAGED1, KLC2, MEX3D, LRP6, JCAD, FERMT2, FKBP10, FREM2, NYNRIN, BOC, ADCY6, NT5DC2, TBX2, CACNA1H, DDR2, COL16A1

Gene list: Urogenital adysplasia
